Organism: Caenorhabditis elegans
Source: Alliance of Genome Resources curated wild-type expression

Genes expressed here (42):
- octr-1 (G-protein coupled receptors family 1 profile domain-containing protein): (Nematoda Life Stage, in situ reporter) PMID:18057198
- tag-77 (FYVE, RhoGEF and PH domain-containing protein tag-77): (Nematoda Life Stage, in situ reporter) PMID:19540360
- ced-5 (Dedicator of cytokinesis protein 1): (Nematoda Life Stage, in situ reporter) PMID:19540360
- ifb-1 (Intermediate filament protein ifb-1): (Nematoda Life Stage, in situ reporter) PMID:14975728
- cgef-1 (DH domain-containing protein): (Nematoda Life Stage, in situ reporter) PMID:19540360
- dcar-1 (G-protein coupled receptors family 1 profile domain-containing protein): (Nematoda Life Stage, in situ reporter) PMID:22090488
- erm-1 (Moesin/ezrin/radixin homolog 1): (Nematoda Life Stage, in situ reporter) PMID:24785082
- gem-4 (Nicotinic receptor-associated protein 1): (Nematoda Life Stage, in situ reporter) PMID:14573470
- plc-3 (1-phosphatidylinositol 4,5-bisphosphate phosphodiesterase gamma plc-3): (Nematoda Life Stage, in situ reporter) PMID:15194811
- cht-3 (Chitinase-like protein C25A8.4): (Nematoda Life Stage, in situ reporter) PMID:11997343
- zfp-2 (Zinc finger protein zfp-2): (Nematoda Life Stage, in situ reporter) PMID:17417969
- lin-11 (Protein lin-11): (Nematoda Life Stage, in situ reporter) PMID:11546744
- ldb-1 (LIM domain-binding protein 1;LIM interaction domain-containing protein): (Nematoda Life Stage, in situ reporter) PMID:10993673
- nex-1 (Annexin): (Nematoda Life Stage, immunohistochemistry) PMID:8601586
- mek-1 (Dual specificity mitogen-activated protein kinase kinase mek-1): (Nematoda Life Stage, in situ reporter) PMID:11013217
- osm-9 (Ion transport domain-containing protein): (Nematoda Life Stage, in situ reporter) PMID:9334401; (Nematoda Life Stage, in situ reporter) PMID:33378642
- ser-1 (G-protein coupled receptors family 1 profile domain-containing protein): (Nematoda Life Stage, in situ reporter) PMID:16291940
- nhr-69 (Nuclear hormone receptor family member nhr-69): (Nematoda Life Stage, in situ reporter) PMID:14738886
- snt-1 (C2 domain-containing protein;Synaptotagmin-1): (Nematoda Life Stage, immunohistochemistry) PMID:8391930
- pix-1 (SH3 domain-containing protein): (Nematoda Life Stage, in situ reporter) PMID:19540360
- nhr-40 (Nuclear hormone receptor family member nhr-40): (Nematoda Life Stage, in situ reporter) PMID:16920335
- lis-1 (Lissencephaly-1 homolog): (Nematoda Life Stage, in situ reporter) PMID:11685578
- lin-26 (Transcription factor lin-26): (Nematoda Life Stage, immunohistochemistry) PMID:8787733; (Nematoda Life Stage, immunohistochemistry) PMID:9671593
- stim-1 (Stromal interaction molecule 1): (Nematoda Life Stage, in situ reporter) PMID:16966474
- cdk-4 (Cyclin-dependent kinase 4 homolog): (Nematoda Life Stage, in situ reporter) PMID:10518501
- itr-1 (Inositol 1,4,5-trisphosphate receptor itr-1): (Nematoda Life Stage, in situ reporter) PMID:11237590
- unc-73 (CRAL-TRIO domain-containing protein;DH domain-containing protein;Rho guanine nucleotide exchange factor 26;Triple functional domain protein): (Nematoda Life Stage, in situ reporter) PMID:19540360
- ephx-1 (SH2 domain-containing protein): (Nematoda Life Stage, in situ reporter) PMID:19540360
- kal-1 (WAP-type 'four-disulfide core): (Nematoda Life Stage, in situ reporter) PMID:11983919
- let-413 (PDZ domain-containing protein;Protein Scribble homolog let-413): (Nematoda Life Stage, immunohistochemistry) PMID:10878806
- lim-6 (LIM/homeobox protein lim-6): (Nematoda Life Stage, in situ reporter) PMID:10068647
- exc-5 (DH domain-containing protein): (Nematoda Life Stage, in situ reporter) PMID:19540360
- dock-11 (DOCKER domain-containing protein;PH domain-containing protein): (Nematoda Life Stage, in situ reporter) PMID:19540360
- smo-1 (Small ubiquitin-related modifier): (Nematoda Life Stage, in situ reporter) PMID:15466489
- gap-3 (Ras-GAP domain-containing protein;SH2 domain-containing protein): (Nematoda Life Stage, in situ reporter) PMID:18805410
- sqv-4 (UDP-glucose 6-dehydrogenase): (Nematoda Life Stage, immunohistochemistry) PMID:12391315
- pha-4 (Defective pharyngeal development protein 4): (Nematoda Life Stage, immunohistochemistry) PMID:9584117
- cdh-3 (Cadherin-3): (Nematoda Life Stage, in situ reporter) PMID:9012534
- tag-52 (Putative protein tag-52): (Nematoda Life Stage, in situ reporter) PMID:19540360
- ect-2 (Protein ECT2): (Nematoda Life Stage, in situ reporter) PMID:19540360
- sur-5 (Acetoacetyl-CoA synthetase): (Nematoda Life Stage, in situ reporter) PMID:9671465
- sqv-1 (UDP-glucuronate decarboxylase): (Nematoda Life Stage, immunohistochemistry) PMID:12391314

Further genes annotated to more specific terms (8):
aff-1, ceh-63, ina-1, nhx-3, pes-8, sca-1, ser-2, Y18D10A.23

Structure: uterine toroidal epithelial cell
toroidal epithelial cell that make up the bulk of the uterus, four cells anterior and four cells posterior to the vulva.
Identifier: WBbt:0006784
Parent terms: is a hermaphrodite somatic gonadal cell; is a syncytium; is a uterine epithelial cell; part of uterus
Child terms with annotated genes: ut1 (6); ut2 (8); ut3 (4); ut4 (5)
